Disease: congenital disorder of glycosylation type IIa
Species: Homo sapiens
Database: Alliance of Genome Resources disease annotations
Description: A congenital disorder of glycosylation type II that has material basis in an autosomal recessive mutation of the MGAT2 gene on chromosome 14q21.3.
Identifier: DOID:0070253
Synonyms: Alkuraya syndrome; carbohydrate-deficient glycoprotein syndrome, type 2; carbohydrate-deficient glycoprotein syndrome, type II; CDG2A; CDG IIA; CDGIIA
Parent terms: is a congenital disorder of glycosylation type II; is a autosomal recessive disease; is a Metabolic Bone Diseases
Evidence codes: IAGP association of genotype and phenotype; IEA electronic annotation

Associated genes (1):
- MGAT2 (alpha-1,6-mannosyl-glycoprotein 2-beta-N-acetylglucosaminyltransferase): implicated via orthology, IEA based on Mgat2 (Mmu) | implicated, IAGP
